# ZNF571 (zinc finger protein 571)

Organism: Homo sapiens
Source: ChEA3 tissue library, hematopoietic
Content: genes co-expressed with the factor in samples of this tissue

Co-expressed genes (300):
ZNF471, NOPCHAP1, RPAP2, BICRA, INTU, DCP1A, FRK, FAM228B, TNFRSF19, C8orf34, MIPOL1, SIRAL2, IGHVII-30-43, AMN1, RP11-536C10.3, TMEM212, ADAMTSL3, TFPI, CP, EVI5, CHST9, SYTL2, ZNF429, LILRA5, ZNF554,
KIAA1328, FLRT2, NME7, GRAMD4P4, NALCN, CCDC90B, EFCAB3, SLC25A53, SCD5, SYNPR, CHST12, MRPS5, RP11-492I2.1, CALHM5, VGLL3, SLFN12L, RP11-551L14.4, NR1I3, MYH11, LTO1, SLC19A3, UGGT2, NUBPL, NPAS3, NEBL,
CMC2, SAG, COL9A1, CYP46A1, WDR97, CAMK1, KRT18P7, USP44, RAB11FIP4, ZNF519, TRIM60, CYP4F11, CHAF1B, CDHR4, EXD1, ERBB2, C2orf81, MRLN, HOXB7, ZBTB8B, SRRM4, HSD17B2, CYP3A5, RP11-252A24.2, ABCA9,
ZNF568, GRIA3, KCNH6, NNAT, EYA4, PMS1, RP11-286N22.8, DOC2A, RDH16, PDE6A, PTPN3, RP11-730A19.5, TTI2, MTERF1, GPR157, NEGR1, OR5H8, CYP2C9, FGF13, SYT5, PKD1L2, CACNG8, RP11-22C11.1, CCDC170, CSMD2,
SERPINA10, ZNF277, PLGLA, TNFRSF9, SLC35E3, PEX26, FBLIM1, SLC22A25, SKINT1L, PPARGC1A, TTC7B, TPH2, GP2, RP11-121C6.4, KRT18P55, INSL6, ECT2L, ETFBKMT, KCNG4, SPDYE5, TRHDE, MYORG, ZNF385C, STK3, TRIM4,
DLEC1, SLC44A5, CCDC30, MTCO1P56, RP11-529A4.5, ADGRF1, TSHZ2, NEB, PATE4, AC068135.1, SERAC1, GSDMA, PRELID3BP3, SSTR2, DNAH9, DEPDC1B, TMEM192, SOX13, CSPG4P12, MTCO3P41, TRAPPC2P7, RP11-1299A16.1, SUMF1, SPIRE2, SLCO1A2,
USP9YP26, C18orf32, RP11-157B13.13, RP11-157B13.3, RP11-715G15.2, PARPBP, RP11-284L19.1, UNC80, CTA-444M12.3, RP11-296L22.7, GDA, MIOXP1, FBXO47, RP11-606M12.1, CHCHD3P2, LIPH, RP11-11N6.1, AC098592.7, NXNL1, FABP2, IL1RAP, GOLGA2P1, XX-FW81066F1.2, GALNTL5, HHAT,
AC156455.2, GEMIN6, RP11-402K9.1, HYAL4, AACS, UNGP1, ZNF273, OR6C69P, GTF2IP13, STOML1, RP11-19H6.1, AARS1P1, CTD-2245F17.3, LIMK1, RAD51D, PKNOX1, RGSL1, LRP2, GTPBP10, RP11-371E8.2, DAPK2, DOCK11, CTD-2060F24.1, RP11-240E2.2, GRAMD4P6,
PCDHA4, NBPF15, RP11-570L14.1, OR5H14, YIPF4, AKR1B15, RP11-111M22.2, C10orf120, KRT76, CFAP221, CYP2A13, TMEM106B, RP11-240G22.1, SLC5A4, RPL23AP80, DEFB126, KCNJ6, RBBP8NL, DET1, MSANTD1, ACOT11, CRPPA, SUN5, RP11-195C7.3, CFAP54,
RP11-577N1.2, LRRC10, OPRD1, RP5-1193P9.4, KLRD1, TIPE3, ABAT, CFAP299, DYNLT3P1, FAM47E-STBD1, CACNA1A, CA5A, DAW1, PLPP2, C1QL1P1, CH17-64J14.4, CNTNAP3, RPP14, SULT1B1, ELMOD3, SBK1, DST, GRIK2, ZNF383, WDPCP,
KRTAP22-2, RP5-1063M23.3, FCRL3, RP11-184C23.4, TMEM207, RP11-497J7.4, PRDX4P1, FAM170A, OR2T6, OPHN1, GIN1, RP11-210L7.1, RP11-586K12.5, CTD-2542C24.2, RP11-1081K18.1, SEC14L3, RP11-19N8.6, GRAMD4P3, HMCN2, OR4L1, ASB3, TLCD2, PIGP, COMMD4, SLC14A2,
C4orf17, RP11-457I16.4, TEX9, TOGARAM1, MTAP, CPLANE1, PNLIPRP1, XAF1, KYNU, CCDC34P1, RP11-56L13.4, GHR, ZBTB8A, RP11-327P2.7, CTRB1, ZNF556, PCMTD1P3, FGGY, HNRNPA1P40, CCL20, THSD4, MOCS3, CTRB2, SPTBN4, PPP2R2B
